Transcription factor: CAMTA2 (calmodulin binding transcription activator 2)
Species: Homo sapiens
Database: ChEA3 tissue library, liver
Content: genes co-expressed with the factor in samples of this tissue

Co-expressed genes (300):
VPS9D1, NEURL4, TEPSIN, KCTD13, MNT, RIPOR1, ZSWIM8, AMPD2, ZNF316, FHIP2B, BAHD1, DEF8, PLEKHM2, SLC4A2, ANO8, EML3, TAF1C, INCA1, ATXN2L, RNF215, KCNIP2, CUL9, SLC25A29, FBRS, GRAMD1A,
BICRA, PPP1R12C, DGCR8, KATNIP, CTNS, SELENON, EDC4, RP11-274B21.12, PKD1, ADCY6, RP11-274B21.2, OS9, RP11-384K6.6, WDTC1, GDI1, SIN3B, CAPN15, MAPK8IP3, MINK1, SSPOP, SIX5, LENG8, RP11-291L22.9, LRCH4, GAK,
PPP1R9B, ARHGEF25, RP11-106M3.2, LMNTD2, RNASE3, AFG3L1P, SH2B1, RP11-574K11.31, CTDNEP1, RP11-206L10.2, CLASRP, NPIPA1, AF011889.5, MAP3K10, DENND6B, SGSM2, MLLT1, FLYWCH1, TSC2, SPNS1, RP11-274B21.3, WDR24, CNOT3, CIC, IDS,
CFAP410, IL17RA, NCK2, PCGF3, MROH1, PDPK1, SMURF1, PKD1P6, CHFR, RFX1, WDR81, FAM157A, ZBTB45P1, AGAP6, GRIP2, UNC119B, DLGAP4, PCBP1, OR2A20P, NPAS2, ZBTB45P2, TMEM44, CROCC, LZTR1, ZMIZ2,
ZNF707, MBD6, ZBTB32, ITPRIPL2, EIF4ENIF1, MC1R, PMM2, KLC2, NAA60, FBRSL1, CRAMP1, TLE5, VIPR2, TECPR2, DOCK6, CSPG4P10, AKT1, R3HDM2, EXOC3L2, BAG3, PCBP2, PDPK2P, AC073464.7, TBC1D3B, SDHAP1,
RP11-434D12.1, AGAP9, EPN1, ZNF710, DGKD, CLCN7, DPP9, AP000347.4, PIP5K1C, AC138969.4, PYY2, FLRT1, HDAC7, ALX3, DENND2B, RNASE7, SAP25, RGL3, AC068279.3, FAM193B, SBNO2, ATP2A1, ABCC3, MLEC, ZNF839,
ZNF785, GAPDHS, ZDHHC8, DDX51, PLXNA3, RP11-435F17.3, PDPR, CSNK1D, AC027682.1, MORC2, RP11-96C23.11, GGA1, KIF1C, RP11-795F19.5, LTB4R, TEP1, RP11-1277A3.2, PNPLA6, KIF13B, KIFC3, CELF6, FAM86B3P, ZNF337, SKOR1, RP11-141C7.2,
ADAD2, FAM187B2P, CROCCP3, STRIP1, LIAT1, HCG27, PDZK1P1, CYP4F25P, CYP27B1, GALNT2, CCDC9, GCSHP3, RFPL3S, VPS11, L3MBTL2, TNK2, PPP1R2P1, NPPA, PIK3R6, C3orf80, ZBTB45, RP1-283E3.4, MYADML2, AGAP14P, SIGLEC10,
GOLGA7B, CH17-385C13.2, SVIL2P, ST6GALNAC6, ABHD16A, IDSP1, PPP2R5B, AC016582.2, AGAP7P, PDXDC1, CFAP99, RP11-195F19.5, ARAP1, DAZAP1, FUT4, MAU2, RP11-123K3.4, CLCN6, AC004840.8, ZNF205, RP11-727F15.14, RP4-614O4.11, NPEPL1, MATN1, CTD-2649C14.1,
TMEM94, RP11-392E22.5, ENGASE, CTD-2666L21.1, SLC27A1, RP11-248C1.3, AL365273.1, CYTH2, MRPL35P2, ARIH2, RAB43, NUP210P3, FAM238A, HDAC10, AC010642.2, GRIFIN, ATE1OSP, TESK1, INPP5E, HHATL, GLIS2, CTD-2547E10.6, TSSK1B, PINK1, NUS1P2,
PDE4DIPP4, RP11-211G3.2, ZNF219, RP11-723O4.3, FAM91A3P, ZSWIM4, TOM1L2, ANKRD20A17P, WHR1B, PKD1P1, GPS2, CSNK1A1P1, ZNF865, TLR2, FOXD3, AC213203.1, MAN2B1, PTCHD3P1, MTA1, LMAN1L, XXBAC-BPG32J3.20, HMGB1P35, WDR90, RPH3A, RP11-495P10.10,
PFN1P6, RAB40AL, HMGB3P20, FBXL19, DOT1L, BRD3OS, ZNRF2P2, SCAF1, TYK2, RP4-777O23.3, HCAR3, CSNK2A3, IGKJ2, OTUD5, CDRT15P1, RP11-266K4.1, GS1-259H13.13, SPATA20P1, RP11-403I13.9, RBM8B, RP11-343C2.7, RP11-307N16.6, AC007389.1, ADGRE1, HSD3BP5
